Organism: Homo sapiens
Source: Gene Ontology annotations
Aspect: biological process
Evidence codes: IBA biological aspect of ancestor; IDA direct assay; IEA electronic annotation; ISS sequence or structural similarity

Genes annotated directly (4):
- CDK18 (cyclin dependent kinase 18): involved in, IDA PMID:31028571
- CST7 (cystatin F): involved in, IBA
- RNF10 (ring finger protein 10): involved in, ISS; IBA; IEA
- TNFRSF1B (TNF receptor superfamily member 1B): involved in, ISS (occurs in oligodendrocyte precursor cell; part of glial cell-neuron signaling; occurs in oligodendrocyte; part of glial cell-neuron signaling); IBA; IEA

Genes annotated directly: involved in, ISS (7):
DICER1, MYRF, NCMAP, NRDC, PARD3, QKI, RNF220

Genes annotated directly: involved in, ISS; IEA (4):
- EGR2 (early growth response 2)
- ITGAX (integrin subunit alpha X)
- TENM4 (teneurin transmembrane protein 4)
- TPPP (tubulin polymerization promoting protein)

Genes annotated directly: involved in, IEA (6):
- MAG (myelin associated glycoprotein)
- IGF1 (insulin like growth factor 1)
- S100B (S100 calcium binding protein B)
- SOX10 (SRY-box transcription factor 10)
- DAG1 (dystroglycan 1)
- ZNF488 (zinc finger protein 488)

GO term: positive regulation of myelination
Any process that activates or increases the frequency, rate or extent of the formation of a myelin sheath around nerve axons.
Identifier: GO:0031643
Synonyms: up regulation of myelination; up-regulation of myelination; upregulation of myelination
Parent terms: is a regulation of myelination; is a positive regulation of nervous system process; is a positive regulation of cellular process
Regulates: positively regulates myelination
